Organism: Homo sapiens
Source: Human Phenotype Ontology gene annotations

Genes with this phenotype in their diseases (105):
- ACAN (aggrecan): Short stature-advanced bone age-early-onset osteoarthritis syndrome (ORPHA:435804, frequent); short stature and advanced bone age, with or without early-onset osteoarthritis and/or osteochondritis dissecans (OMIM:165800, 3/9)
- ADA2 (adenosine deaminase 2): Diamond-Blackfan anemia (ORPHA:124, occasional)
- ADAMTS10 (ADAM metallopeptidase with thrombospondin type 1 motif 10): Weill-Marchesani syndrome (ORPHA:3449, very frequent)
- ADAMTS17 (ADAM metallopeptidase with thrombospondin type 1 motif 17): Weill-Marchesani syndrome (ORPHA:3449, very frequent)
- ALPK3 (alpha kinase 3): cardiomyopathy, familial hypertrophic 27 (OMIM:618052, 1/1)
- APC (APC regulator of Wnt signaling pathway): Cenani-Lenz syndrome (ORPHA:3258, frequent)
- ATP6V1B2 (ATPase H+ transporting V1 subunit B2): Autosomal dominant deafness-onychodystrophy syndrome (ORPHA:79499, occasional)
- BCOR (BCL6 corepressor): Oculofaciocardiodental syndrome (ORPHA:2712, occasional)
- BHLHA9 (basic helix-loop-helix family member a9): Mesoaxial synostotic syndactyly with phalangeal reduction (ORPHA:157801, very frequent)
- BICRA (BRD4 interacting chromatin remodeling complex associated protein): Coffin-Siris syndrome 12 (OMIM:619325, 1/12)
- BMPR1B (bone morphogenetic protein receptor type 1B): Brachydactyly type A1 (ORPHA:93388, very frequent)
- BRCA2 (BRCA2 DNA repair associated): Fanconi anemia complementation group D1 (OMIM:605724, 1/7)
- BRIP1 (BRCA1 interacting DNA helicase 1): Fanconi anemia complementation group J (OMIM:609054, 3/11)
- CHD7 (chromodomain helicase DNA binding protein 7): CHARGE syndrome (OMIM:214800)
- CHST11 (carbohydrate sulfotransferase 11): osteochondrodysplasia, brachydactyly, and overlapping malformed digits (OMIM:618167, 4/10)
- COL2A1 (collagen type II alpha 1 chain): spondyloperipheral dysplasia (OMIM:271700)
- CPLX1 (complexin 1): Wolf-Hirschhorn syndrome (ORPHA:280, frequent); Wolf-Hirschhorn syndrome (OMIM:194190, occasional)
- CREBBP (CREB binding lysine acetyltransferase): Rubinstein-Taybi syndrome due to CREBBP mutations (OMIM:180849, 1/1)
- CTBP1 (C-terminal binding protein 1): Wolf-Hirschhorn syndrome (ORPHA:280, frequent); Wolf-Hirschhorn syndrome (OMIM:194190, occasional)
- DHCR7 (7-dehydrocholesterol reductase): Smith-Lemli-Opitz syndrome (OMIM:270400)
- DHODH (dihydroorotate dehydrogenase (quinone)): postaxial acrofacial dysostosis (OMIM:263750)
- EIF4A3 (eukaryotic translation initiation factor 4A3): Richieri Costa-Pereira syndrome (OMIM:268305, 26/27)
- EP300 (EP300 lysine acetyltransferase): Rubinstein-Taybi syndrome due to CREBBP mutations (OMIM:180849, 1/1)
- ESCO2 (establishment of sister chromatid cohesion N-acetyltransferase 2): Juberg-Hayward syndrome (ORPHA:2319, frequent)
- FANCA (FA complementation group A): Fanconi anemia complementation group A (OMIM:227650)
- FANCD2 (FA complementation group D2): Fanconi anemia complementation group D2 (OMIM:227646, 9/29)
- FANCE (FA complementation group E): Fanconi anemia complementation group E (OMIM:600901)
- FANCF (FA complementation group F): Fanconi anemia complementation group F (OMIM:603467, 1/3)
- FANCI (FA complementation group I): Fanconi anemia complementation group I (OMIM:609053, 1/4)
- FBN1 (fibrillin 1): Weill-Marchesani syndrome (ORPHA:3449, very frequent)
- FGF10 (fibroblast growth factor 10): lacrimoauriculodentodigital syndrome 3 (OMIM:620193, 1/2); Lacrimoauriculodentodigital syndrome (ORPHA:2363, occasional)
- FGFR1 (fibroblast growth factor receptor 1): osteoglophonic dysplasia (OMIM:166250, 2/5)
- FGFR2 (fibroblast growth factor receptor 2): LADD syndrome 1 (OMIM:149730, 3/4); Lacrimoauriculodentodigital syndrome (ORPHA:2363, occasional)
- FGFR3 (fibroblast growth factor receptor 3): Lacrimoauriculodentodigital syndrome (ORPHA:2363, occasional)
- FGFRL1 (fibroblast growth factor receptor like 1): Wolf-Hirschhorn syndrome (OMIM:194190, occasional)
- FIG4 (FIG4 phosphoinositide 5-phosphatase): Yunis-Varon syndrome (OMIM:216340, 1/1)
- FLNA (filamin A): Otopalatodigital syndrome type 1 (ORPHA:90650, frequent); Otopalatodigital syndrome type 2 (ORPHA:90652, very frequent); otopalatodigital syndrome type 2 (OMIM:304120)
- GATA1 (GATA binding protein 1): Diamond-Blackfan anemia (ORPHA:124, occasional)
- GDF5 (growth differentiation factor 5): Brachydactyly type A1 (ORPHA:93388, very frequent); Acromesomelic dysplasia, Hunter-Thompson type (ORPHA:968, very frequent); acromesomelic dysplasia, Hunter-Thompson type (OMIM:201250)
- HEATR3 (HEAT repeat containing 3): Diamond-Blackfan anemia (ORPHA:124, occasional)
- HOXA13 (homeobox A13): hand-foot-genital syndrome (OMIM:140000, 5/5); Hand-foot-genital syndrome (ORPHA:2438, very frequent); Guttmacher syndrome (OMIM:176305, 3/3)
- IHH (Indian hedgehog signaling molecule): Brachydactyly type A1 (ORPHA:93388, very frequent)
- KDM1A (lysine demethylase 1A): palatal anomalies-widely spaced teeth-facial dysmorphism-developmental delay syndrome (OMIM:616728); Palatal anomalies-widely spaced teeth-facial dysmorphism-developmental delay syndrome (ORPHA:477993, occasional)
- KDM6B (lysine demethylase 6B): neurodevelopmental disorder with coarse facies and mild distal skeletal abnormalities (OMIM:618505, 1/1)
- LEF1 (lymphoid enhancer binding factor 1): Ectodermal dysplasia 17 with or without limb malformations (OMIM:621224, 4/11)
- LETM1 (leucine zipper and EF-hand containing transmembrane protein 1): Wolf-Hirschhorn syndrome (ORPHA:280, frequent); Wolf-Hirschhorn syndrome (OMIM:194190, occasional)
- LMNB2 (lamin B2): progressive myoclonic epilepsy type 9 (OMIM:616540, 1/2)
- LRP4 (LDL receptor related protein 4): Cenani-Lenz syndrome (ORPHA:3258, frequent)
- LTBP2 (latent transforming growth factor beta binding protein 2): Weill-Marchesani syndrome (ORPHA:3449, very frequent)
- MED12 (mediator complex subunit 12): blepharophimosis - intellectual disability syndrome, MKB type (OMIM:300895, 1/5)
- MED16 (mediator complex subunit 16): Guillouet-Gordon syndrome (OMIM:621220, 5/5)
- MGP (matrix Gla protein): Keutel syndrome (OMIM:245150)
- MIR17HG (miR-17-92a-1 cluster host gene): Feingold syndrome type 2 (ORPHA:391646, frequent)
- MYCN (MYCN proto-oncogene, bHLH transcription factor): Feingold syndrome type 1 (OMIM:164280, 13/77); Feingold syndrome type 1 (ORPHA:391641, frequent)
- NELFA (negative elongation factor complex member A): Wolf-Hirschhorn syndrome (ORPHA:280, frequent)
- NSD2 (nuclear receptor binding SET domain protein 2): Wolf-Hirschhorn syndrome (ORPHA:280, frequent); Wolf-Hirschhorn syndrome (OMIM:194190, occasional)
- PALB2 (partner and localizer of BRCA2): Fanconi anemia complementation group N (OMIM:610832, 3/8)
- PIGG (phosphatidylinositol glycan anchor biosynthesis class G (EMM blood group)): Wolf-Hirschhorn syndrome (ORPHA:280, frequent)
- PKDCC (protein kinase domain containing, cytoplasmic): rhizomelic limb shortening with dysmorphic features (OMIM:618821, 1/2)
- PSMD12 (proteasome 26S subunit, non-ATPase 12): Stankiewicz-Isidor syndrome (OMIM:617516, 1/4)
- RAD51C (RAD51 paralog C): Fanconi anemia complementation group O (OMIM:613390, 1/3)
- RBM8A (RNA binding motif protein 8A): thrombocytopenia-absent radius syndrome (OMIM:274000, 25/26)
- RECQL4 (RecQ like helicase 4): Rothmund-Thomson syndrome type 2 (OMIM:268400)
- RIPK4 (receptor interacting serine/threonine kinase 4): Bartsocas-Papas syndrome 1 (OMIM:263650, 4/4)
- RNU4ATAC (RNA, U4atac small nuclear): microcephalic osteodysplastic primordial dwarfism type I (OMIM:210710, 1/10)
- RPL11 (ribosomal protein L11): Diamond-Blackfan anemia 7 (OMIM:612562); Diamond-Blackfan anemia (ORPHA:124, occasional)
- RPL15 (ribosomal protein L15): Diamond-Blackfan anemia (ORPHA:124, occasional)
- RPL17 (ribosomal protein L17): Diamond-Blackfan anemia 22 (OMIM:621262, 1/1)
- RPL18 (ribosomal protein L18): Diamond-Blackfan anemia (ORPHA:124, occasional)
- RPL26 (ribosomal protein L26): Diamond-Blackfan anemia (ORPHA:124, occasional)
- RPL27 (ribosomal protein L27): Diamond-Blackfan anemia (ORPHA:124, occasional)
- RPL31 (ribosomal protein L31): Diamond-Blackfan anemia (ORPHA:124, occasional)
- RPL35 (ribosomal protein L35): Diamond-Blackfan anemia (ORPHA:124, occasional)
- RPL35A (ribosomal protein L35a): Diamond-Blackfan anemia (ORPHA:124, occasional)
- RPL5 (ribosomal protein L5): Diamond-Blackfan anemia 6 (OMIM:612561); Diamond-Blackfan anemia (ORPHA:124, occasional)
- RPL8 (ribosomal protein L8): Diamond-Blackfan anemia (ORPHA:124, occasional)
- RPL9 (ribosomal protein L9): Diamond-Blackfan anemia (ORPHA:124, occasional)
- RPS10 (ribosomal protein S10): Diamond-Blackfan anemia (ORPHA:124, occasional)
- RPS15A (ribosomal protein S15a): Diamond-Blackfan anemia (ORPHA:124, occasional)
- RPS17 (ribosomal protein S17): Diamond-Blackfan anemia (ORPHA:124, occasional)
- RPS19 (ribosomal protein S19): Diamond-Blackfan anemia 1 (OMIM:105650); Diamond-Blackfan anemia (ORPHA:124, occasional)
- RPS20 (ribosomal protein S20): Diamond-Blackfan anemia (ORPHA:124, occasional)
- RPS24 (ribosomal protein S24): Diamond-Blackfan anemia (ORPHA:124, occasional)
- RPS26 (ribosomal protein S26): Diamond-Blackfan anemia (ORPHA:124, occasional)
- RPS27 (ribosomal protein S27): Diamond-Blackfan anemia (ORPHA:124, occasional)
- RPS28 (ribosomal protein S28): Diamond-Blackfan anemia (ORPHA:124, occasional)
- RPS29 (ribosomal protein S29): Diamond-Blackfan anemia (ORPHA:124, occasional)
- RPS7 (ribosomal protein S7): Diamond-Blackfan anemia (ORPHA:124, occasional)
- SALL4 (spalt like transcription factor 4): Duane-radial ray syndrome (OMIM:607323); Acro-renal-ocular syndrome (ORPHA:959, very frequent); IVIC syndrome (ORPHA:2307, frequent); 1 more
- SF3B4 (splicing factor 3b subunit 4): Nager acrofacial dysostosis (OMIM:154400, 5/20)
- SIN3A (SIN3 transcription regulator family member A): chromosome 15q24 deletion syndrome (OMIM:613406)
- SLC26A2 (solute carrier family 26 member 2): Multiple epiphyseal dysplasia type 4 (ORPHA:93307, occasional)
- SLX4 (SLX4 structure-specific endonuclease subunit): Fanconi anemia complementation group P (OMIM:613951, 1/4)
- SRCAP (Snf2 related CREBBP activator protein): Floating-Harbor syndrome (ORPHA:2044, occasional)
- SVBP (small vasohibin binding protein): neurodevelopmental disorder with ataxia, hypotonia, and microcephaly (OMIM:618569, 1/8)
- TBX5 (T-box transcription factor 5): Holt-Oram syndrome (OMIM:142900, 32/98)
- TFAP2A (transcription factor AP-2 alpha): branchiooculofacial syndrome (OMIM:113620)
- TOP2B (DNA topoisomerase II beta): B-cell immunodeficiency, distal limb anomalies, and urogenital malformations (OMIM:609296, 4/5)
- TRPM3 (transient receptor potential cation channel subfamily M member 3): neurodevelopmental disorder with hypotonia, dysmorphic facies, and skeletal anomalies, with or without seizures (OMIM:620224, 1/7)
- TSR2 (TSR2 ribosome maturation factor): Diamond-Blackfan anemia (ORPHA:124, occasional)
- UBE2T (ubiquitin conjugating enzyme E2 T): Fanconi anemia complementation group T (OMIM:616435, 1/2)
- WHCR (Wolf-Hirschhorn syndrome): Wolf-Hirschhorn syndrome (OMIM:194190, occasional)
- WIPI2 (WD repeat domain, phosphoinositide interacting 2): intellectual developmental disorder with short stature and variable skeletal anomalies (OMIM:618453)
- ZMYM2 (zinc finger MYM-type containing 2): neurodevelopmental-craniofacial syndrome with variable renal and cardiac abnormalities (OMIM:619522, 1/19)
- ZNF699 (zinc finger protein 699): DEGCAGS syndrome (OMIM:619488, 1/13)

Genes in whose patients this phenotype was looked for and not seen (2):
- PAN2 (poly(A) specific ribonuclease subunit PAN2): developmental delay with variable cardiac and renal congenital anomalies and dysmorphic facies (OMIM:621384, 0/5)
- FANCC (FA complementation group C): Fanconi anemia complementation group C (OMIM:227645, 0/2)

Further genes annotated to more specific terms (28):
- ACVR1 (activin A receptor type 1)
- BNIP1 (BCL2 interacting protein 1)
- BRD4 (bromodomain containing 4)
- CANT1 (calcium activated nucleotidase 1)
- DLK1 (delta like non-canonical Notch ligand 1)
- ERI1 (exoribonuclease 1)
- FZD2 (frizzled class receptor 2)
- GNAS (GNAS complex locus)
- HDAC8 (histone deacetylase 8)
- KCNH1 (potassium voltage-gated channel subfamily H member 1)
- KNSTRN (kinetochore localized astrin (SPAG5) binding protein)
- LAMA5 (laminin subunit alpha 5)
- MAP3K7 (mitogen-activated protein kinase kinase kinase 7)
- MAU2 (MAU2 sister chromatid cohesion factor)
- MEG3 (maternally expressed 3)
- NIPBL (NIPBL cohesin loading factor)
- NOG (noggin)
- PCNT (pericentrin)
- PIK3CD (phosphatidylinositol-4,5-bisphosphate 3-kinase catalytic subunit delta)
- PTCH1 (patched 1)
- RAD21 (RAD21 cohesin complex component)
- ROBO1 (roundabout guidance receptor 1)
- RTL1 (retrotransposon Gag like 1)
- SETBP1 (SET binding protein 1)
- SMC1A (structural maintenance of chromosomes 1A)
- SMC3 (structural maintenance of chromosomes 3)
- SOX9 (SRY-box transcription factor 9)
- VPS35L (VPS35 endosomal protein sorting factor like)

Phenotype: Short thumb
Hypoplasia (congenital reduction in size) of the thumb.
Identifier: HP:0009778
Synonyms: Hypoplastic thumb; Hypoplastic thumbs; Hypoplastic/small thumb; Short thumbs; Small thumbs; Thumb brachydactyly
Parent terms: is a Short finger; is a Aplasia/Hypoplasia of the thumb
Child terms with annotated genes: Short phalanx of the thumb (40); Thumb hypoplasia grade 4 (1)
